Organism: Homo sapiens
Source: ChEA3 tissue library, all tissues
Content: genes co-expressed with the factor in samples of this tissue

Co-expressed genes (300):
ZNF649, TAS2R3, ZNF121, RP11-1J11.1, RBM7, ZNF525, CXADR, NAA35, NUP54, EIF4E, ZNF670, SRP9, ZNF286A, SLC16A1, CCNG1, ICE2, SLC2A3, TRGV9, ZNF420, AK4, VBP1, IDH1, ZNF826P, PRPF40A, PPAT,
TET1, GTF2E1, TRMT5, ZFP42, ESCO1, L1TD1, TEX10, DDX20, KLHL7, RHOT1P3, ZNF281, NAE1, TTK, SMN2, SKIL, FUBP1, SRSF10, PTBP2, LDHB, SINHCAF, CRYZL1, ZNF695, CTSV, MED28, NAA15,
RFC3, ZNF714, ZNF134, CCDC150, MTF2, RP11-455G16.1, UBE2N, ZNF549, MAD2L1, ZNF92, ZNF678, TDRD1, TMTC3, SHLD2, ZNF701, RO60, XRCC5, KARS1P2, RP11-242D8.2, BRI3P1, CSE1L, RP11-646I6.3, ABHD12B, MRPL50, KLK2,
XRCC2, PSMD12, TRUB1, LYPLA1, ENAH, CHEK1, TRIM71, PSMC6, DCP2, USP44, HACD3, C2orf69, NCBP2, N4BP2, ZNF146, CCNC, GIN1, SHQ1, TCF3P1, MMADHC, NANOG, NPM1, PTGES3, ZSCAN2, PPIAP30,
FZD3, CCT8, HSF2, MAPK6, HYCC1, ARHGAP28, WDR43, HNRNPC, ZNF416, MRPL42, BCAT1, SRSF3, MSH2, MPHOSPH9, APELA, PMS1, CRIPTO, ZNF43, RCHY1, NUP42, UBE2D3, MMS22L, ZNF460, OCLN, ADNP,
HNRNPA1, CHEK2, DEPDC1B, MARCHF6, TMEM167A, TERF1, NR6A1, SPIN3, BAG4, TRMT10C, PHACTR2, POTEC, TSPAN6, PARP2, ZNF93, COPS4, GNAI3, NKX3-1, NLGN4X, BET1, ZNF286B, SET, PCDHA4, TSN, KIAA1586,
CCNB2, TOPORS, ABCE1, ELOVL6, SRSF7, MPHOSPH10, MORF4L1, NAA25, CCDC138, RBM12, RNASEH1, TFAM, ZNF486, QTRT2, HNRNPDL, USH2A, RRP15, MCPH1, UBE2V2, RP11-169L17.3, ZNF391, C6orf62, G3BP1, ARL5B, ZNF124,
PDHB, CBX5, SKP1, PMS2P6, AASS, CUL2, DENND10P1, DNTTIP2, GTF3C3, G3BP2, ZGRF1, LIG3, BUB1B, G2E3, CCDC169, ZNF507, FNBP1L, AR, FGF13, PAICS, DCPH1, EEF1E1, CRNKL1, NANOGP1, HDAC2,
HTN3, ARHGAP8, ADAMTS19, YEATS4, CALM2, RPS10P18, UBE2E3, STRAP, BLM, ZFAND6, CCNJ, CRIPTO3, PUM1, SRP19, ORC3, HTR1B, BZW1, HSPD1, ZNF814, SEMA6A, SPDYE11, GRPEL2, SRMS, ZNF615, SIRT1,
CBR4, ZNF442, TNPO1P3, TMEM170A, MGA, QSER1, RASL11B, RIF1, CNOT7, NUDT15, CEP76, KIAA1143, NUDT21, BNIP3P17, DNAJA2, WNK3, ZNF195, SMC3, DPM1, ILF2, GSG1, SUMO1, RBM44, HMGB1, ZNF887P,
AMD1, RAN, CSNK2A1, ZNF770, RSPRY1, ZNF202, HSPA14, NR2C1, WDHD1, CTD-2311M21.2, BRCA2, SP4, CCSER1, NDC1, DCAF13, ZNF551, ANGEL2, ANKRD10, SCRN3, RBMX, SC5D, ZNF138, ARHGAP12, TMEM97, STAU2,
LSM12, MDN1, IQCB1, TGIF1, SALL4, ZNF91, EXPH5, GTF3C4, PCDHB2, OSGEPL1, ZFP69B, USP45, DPH6, C13orf42, TIGD1, CCNT2, ZMYM1, ZNF470, UBE2NP1, ZBTB33, RAD18, GTPBP4, ZNF207, SCART1, HIBCH

Transcription factor: ZNF614 (zinc finger protein 614)
